Organism: Homo sapiens
Source: ChEA3 tissue library, lung
Content: genes co-expressed with the factor in samples of this tissue

Co-expressed genes (300):
METTL21A, ZNF506, RPS6KA5, RP11-111M22.2, ZNF562, ZDHHC15, ACSF3, ZNF527, SLC35E3, ATXN3, ZNF493, C4orf36, HNRNPA1P54, MGAT4C, XKR4, C15orf40, LCLAT1, INO80C, RP11-10O17.1, GPALPP1, KCNB1, TCEANC2, SHISA9, RP11-307A17.2, KLHL33,
ZNF793, ACOT11, CCDC122, ASB3, PCDHA4, ZNF519, HINFP, ZNF445, GTF2IP13, NPFFR1, ZNF483, FBXO48, CCDC30, RAD51D, KIF6, CYB5R5, ZNF26, FAM221A, MTO1, YIPF4, CEP43, TBC1D32, MYLK3, NANOG, CA5A,
CRYBB2P1, MYO15A, DPY19L2P2, ZNF37BP, EYS, TAF8, ZNF426, ZNF556, ZNF670-ZNF695, KPNA5, MMS22L, TMEM212, AP1M1, ZNF8, ALG11, CYP3A5, CCDC125, SULT1B1, ZNF850, C2CD3, MTRFR, MED9, NIBAN3, RDH16, L2HGDH,
OPHN1, ERVW-1, RP11-308D16.2, ORC4, SCAND2P, ZNF471, CFAP92, INTU, FAM228B, ZC3H11D, HYKK, ZKSCAN3, TMEM182, UNC80, FAM241A, HTN1, ADCY2, CFAP69, MCF2L2, ADAMTSL3, CYSLTR1, GADL1, MIPOL1, AC008132.13, TTC7B,
FSIP2, KIAA1328, RP11-192H23.4, PGM5P2, WTIP, ZSCAN30, PDE6A, GSTO2, GSG1, ATP9B, RASEF, WDPCP, ZNF200, ASPA, EFCAB3, AL023806.1, CLN5, TMEM45A, ZNF788P, RP11-153M7.3, TBC1D8B, RNFT2, FTO, XKR9, PKD1L2,
SLC25A45, HERC2P8, HELB, ABCC9, BLOC1S6, C4BPB, ZBTB8B, RPAP2, POTEC, KCNMB1, XPNPEP3, CECR7, SRGAP1, ACSM2A, CFAP54, FRK, NOPCHAP1, FEM1A, GNRHR2, HERC2P5, SRD5A1, ABRAXAS1, TSSC2, CICP27, NXNL2,
ABCA9, LRRTM4, ZNF383, NEDD4, SLC38A9, RP11-536C10.3, APOL4, UTS2B, RP1-76C18.1, ZNF667, CCDC169, C3orf70, CHST12, KCNC4, IGFL4, LDHAL6CP, LINC02898, KIR3DX1, AGO3, GLIPR1L2, INTS6, ODF2L, FAM47E, GRIN2B, NKAP,
PARP15, CYB5R4, GYG2P1, CYP46A1, SHC4, ZNF280D, RGMA, ANKLE1, FGF13, MAB21L3, HTRA4, CCDC144A, CDH8, SPATA6L, AC008072.1, TCTN1, CES3, NEGR1, BBS5, STK33, VPS53, REXO1L1P, TRIM72, ANKRD20A3P, EFCAB11,
MYORG, SCART1, ATP10B, HEMK1, RP11-9J18.1, PACRGL, MROH7, RP5-1000K24.2, CCDC90B, OR4A14P, RP1L1, HLA-L, FAM153B, ATP6V0A2, SERPINA10, MORC4, GALR1, RP11-74M13.4, AP002962.1, SPINK9, EPPIN, TCAF2, ZNF382, SLC22A25, CACNB4,
TEX9, PGBD4, B4GALNT2, ASTN2, ZNF844, ADAM32, SLCO1A2, ZNF765, ABHD12B, UGT8, FAR2P1, DNM1P51, ZNF19, PEX26, STK3, CT476828.20, LRRC57, FBXO15, CHRNA7, ZNF557, NME7, SFXN2, TCF23, ZNF780A, SPTLC3,
PATE4, OPRM1, RP11-402K9.1, DYNAP, RP11-47I22.4, ANKRD20A8P, SLC27A5, NAALADL2, EPB41L4A, CAPS2, TRIM73, KSR2, RP11-526A4.1, CRPPA, NUBPL, MAPKAPK5, SLITRK5, GOLGA8R, SPP2, GABPB2, SHPRH, A1BG, ADH4, TTC34, RILPL1,
TPH2, HERC2P4, MPV17L, ZBTB25, EFCAB12, RILPL2, C12orf60, FBXL20, ZNF268, ZNF429, PUS7L, PEAK1, PPIP5K2, GABRG3, TECRL, SKINT1L, CT476828.21, CT476828.5, DUX4L26, CTC-281F24.3, AP3B2, CHP2, REDIC1, DDHD1, ZBTB8A

Transcription factor: ZNF891 (zinc finger protein 891)
